Organism: Homo sapiens
Source: Enrichr library Rummagene transcription factors
Set type: gene sets mined from supplementary tables of open-access papers
Resource: https://rummagene.com/

Genes (1327):
SH3BP4, TMEM185A, SLC35G6, EDEM3, RBCK1, UBTD1, LAMC3, BPIFC, MYH3, STAG1, CATSPER3, PMF1-BGLAP, SLC7A3, E2F4, NYAP1, SCYL1, GMPS, TOGARAM1, SSX4B, CCL17, GATD3, HDDC3, RWDD2B, CPA1, AOC3,
GTSE1, NINL, EPX, YBX2, TAS2R46, SGK1, KRABD3, KIR2DS3, CMC1, TEX10, ELMOD3, TBXAS1, FUT1, TFAP2D, PCDHB15, MAPT, SCN11A, TPK1, SON, MKRN1, CKAP5, STUB1, FAN1, ANO5, TTC28,
SLC39A13, MTFP1, APOA2, LRP2, NCAPG2, RPTOR, ZNF160, TAS2R45, COL6A3, IL34, TVP23C-CDRT4, SVOPL, SH3TC2, NHERF4, SSX5, KRT16, RNF25, SIN3B, CPT1A, PCDHGA2, RIMOC1, ATPSCKMT, ZNF880, PHLPP1, KIAA1549L,
HMGN3, MAT2B, AK8, DCTN6, RHPN2, RORA, FAM90A20, THSD4, POLRMT, AHDC1, ENTPD2, PRDX3, NCKIPSD, SIRT6, TMEM44, LMAN1, KRTAP9-6, LGALS9, KIR2DL4, GSAP, INSR, NEFL, TCF4, TDP2, RIOK2,
CUL7, PTOV1, METTL22, HGD, CC2D1A, FAM90A16, NCKAP5L, JARID2, SSX9P, SH3RF1, BMP1, GRHPR, PUM1, NAA15, ERN2, TAS2R20, NLK, P4HA2, PRELID1, FAT3, LAMA2, KIAA0040, OSMR, SLC5A1, UTY,
PAX5, AHCTF1, MYO10, PLEKHO1, TANC1, SLC35G3, PRSS21, HR, MELTF, KIR3DL3, RUMY4, EXO1, SRM, CCDC183, FAM90A7, HMGCR, MT-ND5, KIR2DL3, SNX8, PCDH11X, FBXO11, VCPIP1, KCP, ATP6V0E2, KIR2DS5,
DNAJC6, HADHA, PRB2, LRRC38, CYP2A6, TBC1D1, IGSF10, KIF16B, RASEF, PVRIG, HCN2, FAM90A23, UGGT2, OR8U3, MAT1A, HBS1L, TAS2R33, DLL4, CDH23, GAS1, NFE2L2, PSD3, KRT86, SLA2, CHD9,
AARS1, EP400, UPK3B, OGDH, FAHD2B, CPSF1, CERS6, ERCC4, EPN1, KCNH8, ZNF423, TRIM33, TNRC18, CALD1, SAMD14, FAM149A, IGFBP6, DAAM2, ABCC6, LILRA3, CACNA1G, NTAQ1, KBTBD2, PRSS1, OR11H4,
GSK3B, AHRR, FOXO6, TBCC, PRB1, TRAK1, HIP1, RNF43, IVD, BRICD5, ENDOV, PIEZO1, TSPAN12, HPR, ARHGAP23, KLHL12, ARHGEF4, RETN, DAZAP2, EPS8L2, ZNF740, SLC22A25, LILRA1, TCAF2, TAS2R31,
BOD1L1, SPATA31A5, PIK3R6, ARHGDIG, MORF4L1, MTUS1, MTMR11, TSPEAR, PIP5K1C, SPDL1, FANCI, UBE3B, SCUBE1, STXBP5, MAGEC2, SPATA31C1, RELN, BAIAP3, PCDH11Y, PITRM1, FAM186B, OLFML2A, SSX8P, TRIM16L, RPS6KA5,
TRDMT1, SLC47A2, KIR3DL1, PCOLCE, IFITM10, MTRES1, UBAC2, PKHD1L1, MTOR, PTDSS2, MROH7, TSGA10, FRA10AC1, SBK2, MSR1, ERICH1, TRIM50, MT-ND3, HOXD3, CTTNBP2, DDX10, MPDZ, TENT4A, ZSCAN5DP, TXNDC5,
CEMIP, TCF7L1, PEX6, EFHD2, RUFY2, GSTM5, KAT6A, USP3, MAG, SLC46A2, CNTLN, PHACTR1, NLRP7, SNPH, CDK11A, MUC3B, PRSS22, CHST12, KRT74, MDN1, HECTD4, DDX1, RABEPK, ARHGEF39, RCOR2,
EMID1, DOCK6, ABCA7, PPP1R15A, TTLL9, CLK3, WBP4, EPB41L3, IPO5, ANKRD11, DDX51, FTO, ASTN2, EPHA1, PPIL2, GIGYF1, HSD17B14, PCNX3, ASL, TGM2, OSR2, NFRKB, SPTBN2, GAS2L3, SLC39A5,
MMS19, PDZK1P1, FLT3, OSBPL9, SCN5A, SIGLEC14, GORASP1, SPATA31C2, PMF1, FCGR2C, PSMB4, FBF1, CYP2A13, GGA1, KRT4, CCDC171, RAB11FIP5, HBD, MBTPS1, SZT2, CCDC70, TRA2B, PEG3, CATSPERT, SLC29A1,
EVPL, TMCO1, PRPF4, SLBP, AGO3, RP2, CD164, RRP12, MZT2B, SNX29P2, TARDBP, SLC25A25, ARHGAP15, LRRC37A2, SLFN13, CEP41, HECTD1, TRIO, DRC3, ARHGEF10, ELF2, RMI2, SOX13, FAM90A5, FUZ,
NUDT14, MT-CO1, DMKN, MAP2K3, NRG1, C3, ADPRHL1, ZNF770, GJB2, PMS2, OR5B21, KIR2DL2, ZFP64, CNN2, GDE1, PKD1, HECW1, OXNAD1, ZNF628, ASB13, TSPAN11, PRKCI, ZNF267, LIM2, MAK16,
ZNF646, SPTBN1, PSMD8, PDZK1, MED22, TNFAIP8, CACFD1, ADAMTS1, PLRG1, DNAH11, MRC2, SGCB, NOL7, MSANTD1, TMEM39B, TUBGCP2, SLFN11, PARP2, CPSF3, NOX3, TAS2R43, BIRC5, SENP7, MT-ND6, IDH3B,
ALPK2, SVIP, CDH3, MT-CO3, PRKCE, MAP2K5, LRTM3, SLC35F2, MPI, SNAP47, RALA, DIDO1, LILRB2, KRT71, RAD54B, BAHD1, NIPAL1, WDR64, SPAG17, CNTN6, HSPA2, DMXL2, CXCL12, NF2, APOL3,
VPS33A, TAS2R19, CCDC198, SLC35G4, ARID1B, M1AP, VPS26A, PRR27, ANAPC7, CCND1, DECR2, ZSCAN5A, SPTY2D1, RRAS, GCGR, ANGPT1, PUS10, NSUN4, FAT2, CPNE7, PSKH1, PRMT1, KRTAP9-7, KMT2D, LARP4B,
TAS2R50, WDCP, LVRN, GRAMD2A, COA6, PDE6B, SPIN1, SIGLEC5, PDK2, PDGFB, ZP3, KIF3B, DHX38, CSRNP1, CHGB, FAM216B, POMK, LILRB1, AFF1, MAPK15, MYT1L, PLIN4, PRB4, TMEM207, TPTE2,
RNGTT, TRPM5, AKAP9, DENND5B, SEC63, AIPL1, SIAE, INPP5E, SNX29, GID8, DHRS13, FAXC, MYL6B, SLC7A2, SUCO, GDF1, USP7, SLC1A1, CA5A, CCND2, SP140, TAOK2, MT-ND1, SMARCAL1, PPARG,
MAP3K19, EIF4G2, CTU2, HBB, LRRC37B, CCL4L1, TAF1A, ATXN3, ANAPC13, SMARCA4, FKBP4, BLM, MT-ND4, SMARCAD1, FCGR2A, FES, SSX6P, PCID2, KCNJ18, KPNA1, PAX7, AGRN, PDIA4, OR8U9, IFNA10,
BCL11A, RIC1, PRMT7, FOXC2, FAM90A19, NOL4L, GLI3, PLEKHG5, CDK5RAP2, IQUB, COL5A3, MVK, CYP2A7, POLR3H, PHRF1, THOP1, SEPTIN9, CORO2B, MICAL2, GGCX, OBSCN, MT-CYB, ALDH3A1, KLF18, MUC5B,
KIF18B, SSX4, GANAB, SSX3, FKBP1C, SPATA24, NCOR1, ACTBL2, UGGT1, FAT1, LRP6, PPIB, RXRA, ABL2, SLC38A12, METTL2B, OPA1, RHCE, LRRC61, ASPSCR1, TTC7B, VEGFA, BAZ1A, WDFY4, NDUFB2,
MMD, IFNA17, OR56B4, MBD4, ZMAT2, OTOGL, LAMB1, WIZ, UVSSA, CCDC88B, A2M, BLOC1S5, CHEK1, KIF2A, MAGEL2, IFNA5, MIDN, HP, PCDHB10, TANGO2, MEAF6, PLXNA1, ISCA2, ITGAD, OR4X2,
PTCH1, MUC6, GABRA5, CACNB2, NAA20, SCAMP2, MAMDC4, EPOR, EMILIN2, HEG1, CNOT6L, TEX47, DTL, FAM20C, ESPN, ELP4, INCA1, SLC26A2, ORMDL3, ABCD1, GRIN2B, ZNF428, LRRC37A3, SNX22, LILRA6,
FAM90A22, TNRC6A, RALYL, IFNA21, TTN, CP, CACTIN, RERG, METTL2A, REL, PLA2G2F, CHD7, CELF6, RAPGEF3, ME1, CBS, CUEDC1, LMF2, ZNF780A, CRB2, ANKK1, DUS1L, CPVL, FAM90A18, RUMY1,
FAM90A2P, LRRC73, KIR2DL1, SKOR2, HRCT1, OR7G3, IL21R, TF, TARBP2, ITGB3, NUDT12, PAN3, SPATA31A3, POLR3A, BDKRB1, GNPDA2, ST3GAL6, GRK5, TATDN2, ACAN, VKORC1L1, MEN1, UBR7, KIR2DL5B, TRPM3,
BEST3, DEK, CACNG5, AMDHD1, EIF4B, TNNT2, WNK4, PTPRD, SACK1H, GMPPB, UMODL1, IFNA13, VAT1L, INTS1, PPWD1, FAM90A14, KDM6A, MZT2A, FMO2, LGALS9C, NCSTN, TRAF7, PRIM2, TRA2A, CYP4V2,
AUTS2, NRP1, KIR2DS4, ITGB6, TECR, ARSK, SSX2, INAVA, TP53, DCBLD2, GNAZ, C8G, PIGU, SOAT2, VEGFB, TTC12, ACVR2A, KIR2DS2, STK32C, SLC26A7, YY1, NMBR, KCNJ12, TRIP12, GUSB,
TMPRSS11F, SLC35G5, NOS3, GOT2, SIPA1, RESF1, OR10H3, EPS8L1, SSX1, FOXK1, ADAMTSL5, CABS1, FAM169A, DNM2, DVL1P1, SPINDOC, CKAP4, POM121C, MTBP, NPEPL1, RRP9, PRH1, NUP155, RUMY2, SCML4,
SFXN3, MYO1G, UQCR10, PGAM4, USP34, GNAI1, CPXM2, SFXN5, FOSL2, CNTNAP3C, KRTAP9-9, SI, LMBR1L, STK39, KCNS3, RCSD1, IFNAR1, HTRA1, FBXL6, MFSD2A, TRIM16, CXCR1, HK3, TDRD12, DRD5,
ZSCAN5B, CRYBG2, ADRA2B, BCL2L11, DNAAF5, HRNR, RNF10, FLG2, EXOSC7, TRHDE, NUP205, CHD3, BRD3, ERRFI1, STXBP1, ZNF469, RHD, DRC11L, MYPN, GSDME, MRPS35, TSC22D1, FETUB, AK2, MAST1,
KYAT3, FAM90A1, TDG, USP9Y, CYBC1, MYL4, FAM90A13, ZNF503, SLC25A37, TRIM42, KRTAP9-2, PPP1R27, HUS1, PLEC, MT-ATP6, SPAG4, SPACA4, ELMO1, C1RL, FNDC8, CD19, RYBP, DTNA, PKD1L1, STYXL1,
HCRTR2, ASXL1, NOL8, UPP2, FAM90A24, POU4F2, UNC13B, PACSIN2, SSX7, PDE1B, CLASP2, DLEC1, CDON, ZNF841, LYPD4, ZNF836, FASN, CRYBA4, NMD3, SMO, GJC2, ACY3, CYP8B1, SPTBN5, FCHSD2,
USPL1, IFNA8, ERBB2, TCF3, MRPS14, FBXL7, FSD2, PRB3, HJV, PCNX2, RPL19, MRPS26, CRYAA, CDC73, FAM90A27P, LEFTY2, TTC39B, KPNA4, POM121B, HYDIN, ABCC5, PDZD7, LPP, FAM90A15, ARAP2,
BCL7A, KIR2DP1, SLX4, VWC2, CLIC6, PHF20, COL5A1, FAM135B, IFNA7, ABCG1, EVI5, CBFB, QSER1, DCP2, IFNA4, AFP, COG7, DOLK, SPATA31E1, SLC9B1, DMAC2, OR10H4, POLD1, CFAP73, VPS13B,
SYT16, UCP2, FCGR2B, OSCP1, LRRN2, CNTNAP3, MUC3A, NAPB, RGS11, KIAA1614, EPHA10, PTPN22, FSCN3, ANKRD52, LCT, PGAM1, FOXI3, MEIS1, DHTKD1, IFNA14, UBE4A, SMCR8, RARS2, ACTN3, IFIT2,
CROCC2, MRPL12, ELK3, UBL4A, RP1L1, NR2C1, NTRK3, CFAP276, TOPAZ1, RSPH14, STRN4, CNTNAP3B, FOCAD, KIR3DP1, INTS11, ENTR1, PROM1, DNAJA4, ATP1A3, PODXL, WSB2, ALYREF, UNC13C, ACAP2, RSL1D1,
KMT2C, IRF2BPL, NCOA6, MADCAM1, PCYT2, CEP85L, PLA2G2E, ADH5, UBAP2, SLC22A10, PRSS3, KIR3DL2, PKDREJ, SLC24A3, PXN, POM121, IFNA1, HSPA4, RANBP2, NUDT13, DNAH3, FAM90A17, TAF1C, ZBTB35, CREBBP,
CHEK2, RHPN2P1, TFPT, XXYLT1, FAM90A12, LRRC37A, LTO1, PCMTD1, DMRT1, SOD2, ARL13B, TXNL4A, FCRL5, FHOD3, MON1A, TEAD3, ARHGAP21, RFX4, APOL2, FAM90A10, ATF7IP, SLCO4A1, TRPV3, MKRN4P, LILRA4,
ABCA3, CEP120, DDX59, SCARA3, APOD, TGFBR1, POU2F2, COLGALT2, TRMT9B, OXCT1, ATP2B1, MAP1B, BMPER, GPRIN2, CCDC163, ADD2, ABHD12, ZNF609, MUC4, PPL, WDR86, ANXA1, GDPGP1, THSD7B, SGPP2,
LYST, OR2V1, KIR2DS1, NADSYN1, MTSS2, DCUN1D4, RIMS2, FAM90A26, GAD1, RBM6, RNF126, SP140L, MNX1, USP31, LNP1, RHBDD3, SLC47A1, ERN1, NFATC1, DDX42, SEMA6C, SLC22A9, MAP4K4, IFNA16, SPATA31A6,
DEGS2, FAM90A9, INTS4, DSPP, TVP23C, CDK10, PRSS57, PDE4D, BRSK2, RERE, BST1, ACBD3, ADAMTS12, BTBD18, ELMO3, PRH2, MED20, PANK3, UPF3B, TRABD, CNOT10, KLK11, SLC29A3, GPR20, DSG1,
KRTAP9-3, SACK1C, ABCA4, OBSL1, CDK7, GPR63, PPP2R1B, KLC4, COP1, KIAA1958, KAZN, RER1, CENPE, FAHD2A, LRRC71, TAS2R30, FRMD4B, GSPT1, GSTM1, TPTE, CCL4, ZNF347, PLA2G4C, EIF4G1, MLLT3,
SEMA4D, EXOC3, DMRTA1, ABCB11, KRTAP9-8, MCC, CSMD3, LMNTD2, CCL21, ODF2, RHOV, PAF1, ENPP2, RUMY3, NAA11, IFNA6, RALGAPA1, VIPR1, CMBL, AGAP1, GABRR2, SSX2B, KIF5C, ACAD9, SAXO6,
HS6ST1, CSPP1, TAS2R36, VGF, ZNF598, PDILT, AOC2, LRIG1, RASSF7, TET2, ISYNA1, KRTAP9-4, FOXP1, RWDD2A, HNRNPU, FKBP1A, MUC16, CES2, ZBTB38, NRSN1, RINL, RFLNB, GLDC, SYNRG, LILRB5,
TENM2, DST, ZNF665, KDM5D, RFLNA, MMP11, LIG4, MESD, RPN2, CD300LB, TCAF2C, SLC35B1, APOL1, RECK, OR8U1, SPATA31A7, MTAP, KIR3DS1, LOXL2, CPS1, ADCY10, UNC45A, ZNF780B, HS3ST5, SCN2A,
RAD21, DVL1, NKX2-1, RANBP9, FAM181B, NARS1, FADS6, KCNN3, CORT, SP8, GCH1, RTN4, CADM1, DDX3Y, MDFI, MBLAC1, ATIC, MACF1, TMEM161B, RAD50, CCL4L2, ABCA2, NWD1, ELMOD2, SPATA31A1,
ZBTB17, SPATA4, LILRA2, BDP1, UNC5CL, AWAT2, APOL4, NOC4L, TLR6, DCTN2, ETV6, SPPL2B, NLRP2, MIER2, PCDHB9, RUFY1, SPECC1, CERKL, PKNOX1, RNF213, NAPSA, COL14A1, PNRC1, KDM5A, GSDMC,
NUP188, FAM229B, CD22, PRSS2, USP39, TLR2, CA14, ANKS6, GC, RYR1, HRG, RECQL5, SNX19, PCDHA2, LGALS9B, TMEM214, COL28A1, IFNA2, ZSCAN5C, ITGB7, ABHD17A, AHNAK2, CDC27, LTBP3, AFMID,
ASPG, MIB2, PRSS3P2, NR2E1, MYH7B, WDR17, SCAMP3, MYO3A, TRAPPC11, EFCAB12, IGF1R, CDK11B, TVP23B, HNF1A, BCR, CLIP1, CSNK1G3, CPSF6, DNMT1, AACS, PER1, EFCC1, INAFM1, FANCM, FAM90A8,
SYN3, BICDL2, FCRL3, QRFPR, METTL23, HPF1, GGA3, HBP1, KIF13A, EIF5, IDH2, BCAS1, INPP5D, FMN2, AIRE, GPSM1, EPB41L1, TIMM13, TENT4B, CIDEC, KIR2DL5A, RAD51C, OLFM1, SCMH1, INO80B,
FUOM, TMEM50B

Gene list: PMC8995879-Table 1.Xlsx-Exome Variants MAF 0 01-Gencode 34 hugoSymbol MAF
Study: PMC8995879
